Organism: Rattus norvegicus
Source: miRecords validated targets

Validated targets (1):
- SC35: PMID 19711202

microRNA: rno-miR-183
